YY2 (YY2 transcription factor)
Homo sapiens, ChEA3 tissue library, hematopoietic

Content: genes co-expressed with the factor in samples of this tissue

Co-expressed genes (300):
RP11-32A1.2, RP11-134E15.1, NRG2, BTC, RP11-788A1.1, CTD-2320J21.1, CTC-295J13.3, ST6GAL2, RP11-403I13.9, SYS1-DBNDD2, TSC22D1, RP11-586D5.3, PDE4DIPP4, RP11-797J4.1, BRD7, RP11-508N22.11, RP11-732A19.1, FMO6P, CEP126, CTD-2282P23.1, RP1-206D15.5, CH17-258A22.4, TCF12, ARL11, PGAP4,
HPD, SPIN3, BNIP3P26, CH17-260O16.1, RP11-126D17.1, POLK, SEPTIN7P3, RP11-231E6.3, RP11-325O24.1, RP11-346J10.3, CTD-2313J17.3, RP11-188P8.3, CHMP4C, FAM25A, AC005786.3, RP11-353N4.5, ATAD1, BMERB1, H3C6, RP11-274J15.2, RIGI, RP11-153M3.1, RP11-417B4.3, AC011295.1, MRPS21P7,
HERC6, CLUL1, ZBTB4, COPA, CHRNB1, N4BP2L2, RP11-397P13.7, MRPS21P8, RFX2, RP11-173E2.1, NPM1P26, POLR1E, SOCS2, SCARB2, RP3-453I5.2, MAPDA, MTND2P16, ARL6IP1P3, AC074117.13, AC006116.13, AC002553.4, AC023449.2, LY96, CCDC25, MRPL10,
ABHD1, DCTD, RPL5P28, C1orf21, PPATP1, OR10X1, RANBP17, ANP32D, RP1-209B5.2, ZXDA, RP11-462B18.3, RP11-496H1.1, ORC3, HOXC4, JAM2, WDR38, DMRTC2, TMEM64, RP11-452D2.1, FOXI1, AQP8, ZNF280D, CXorf58, RP11-6C10.1, AC090958.1,
NPM1P51, RP11-798G7.4, BNIP3P7, H2BC8, ZDHHC1, RP5-878I13.1, ZNF736P8Y, IGHV3-29, GNB5, UBR5, NPM1P33, RP11-995C19.2, SPATA16, KLHL9, SLC2A9, FABP5P5, CFAP58, MINAR1, DLGAP1, IGHV3-32, CTC-421K24.1, NUMBL, AF011889.5, FAM25EP, MRPS31P5,
IFT88, TMEM242, RPL13AP6, TRIM65, RTL8A, POU6F1, RPS23P10, ARHGAP12, PMFBP1, ZNF12, EEF1A1P17, CTD-2207O23.12, GJA1P1, CLEC9A, TRIQK, RPL23AP61, EXOG, QTRT2, TTC22, AC019084.7, RP6-127F18.2, OSGIN1, RPL39P5, SLC26A8, IQCF1,
ZNF594, AC008984.5, RPL21P2, RAD17P2, KANSL2, EIF5AP4, AC005042.3, SLC18A1, RPLP0P6, RP11-544H14.1, FA2H, NAT10, RP4-717I23.2, ZNF2, AC068042.1, PSMC2, DIPK2B, ANKRD65, RP11-494K3.2, AC020983.5, RP11-645C24.6, MARK3P3, RPL31P57, PANO1, AGBL3,
AC013461.1, GPS2P1, SNRPEP10, RP11-713H12.1, DNAH14, RP1-223H12.5, RPL34P26, RPL7AP8, RP11-532L16.1, POFUT4, MRPL24, ZNF138, PPAT, RP11-546M4.1, IPO13, SPIRE1, AC109486.1, RPL21P71, COG5, AL592183.1, AURKC, ACO1, PITPNM3, CEP19, LARGE2,
SCAF11, PIKFYVE, GEMIN2P2, HMGB1P1, CTB-1048E9.7, RP11-278L15.6, VTI1A, EIF1P7, FAM3B, CCDC191, RPL21P104, RP11-40C6.2, AC005730.2, AC006011.4, PRDX3P2, ZNF723, RPL10AP6, DMPK, COPB1, RP11-187C18.3, CACNG2, EIF2B2, CD58, TXNL1P1, PRR29,
SDHAP1, RP11-142C4.5, GRID2IP, WDR35, RP11-460G11.2, CAB39, TMC3, CCNT1, TRIM46, TCF7L2, BTBD19, RAB6C, TULP2, RP11-481K16.2, WNT7A, ZNF75A, SEC63P1, RP11-846F4.10, ZSCAN32, SLC29A4, ZFP62, TGFBRAP1, TMEM231, PUM2, RP11-49K24.5,
CCNE2, RPL30P14, RPL23AP75, GLIS3, EEF1GP4, PEX7, SUMO2P19, LONP2, TNRC6B, DUX4L29, AC087650.1, C3orf62, PGAM1P10, NIPAL3, PRR27, CTD-2161E19.1, POM121L14P, TMEM191C, RP11-757G14.3, RP11-746P2.5, CEP89, RPSAP76, TEAD4, NME8, KNOP1P3,
ZNF506, AC074019.2, GTF2E1, FAM181B, RPL7P47, PHACTR4, TMEM126A, KLF2P1, NAT16, MPDZ, RP11-568J23.7, NANOGP1, AC016582.2, CABLES1, CTC-575D19.1, AC008065.1, SLC24A3, AC110620.1, GPRC5A, RPS27P26, EYS, PEX19, POLR3KP2, C11orf65, RPS29P28
